Organism: Homo sapiens
Source: miEAA, miRPathDB GO Biological process mature

microRNAs (101):
- hsa-miR-1-3p
- hsa-miR-101-3p
- hsa-miR-106a-5p
- hsa-miR-106b-5p
- hsa-miR-107
- hsa-miR-1181
- hsa-miR-124-3p
- hsa-miR-1246
- hsa-miR-125a-5p
- hsa-miR-125b-1-3p
- hsa-miR-125b-5p
- hsa-miR-126-3p
- hsa-miR-128-3p
- hsa-miR-130a-3p
- hsa-miR-130b-3p
- hsa-miR-132-3p
- hsa-miR-133a-3p
- hsa-miR-133b
- hsa-miR-1343-5p
- hsa-miR-135a-5p
- hsa-miR-138-5p
- hsa-miR-139-5p
- hsa-miR-140-5p
- hsa-miR-141-3p
- hsa-miR-145-5p
- hsa-miR-146a-5p
- hsa-miR-148a-3p
- hsa-miR-148b-3p
- hsa-miR-152-3p
- hsa-miR-155-5p
- hsa-miR-15a-5p
- hsa-miR-15b-5p
- hsa-miR-17-5p
- hsa-miR-181a-5p
- hsa-miR-182-5p
- hsa-miR-185-5p
- hsa-miR-194-5p
- hsa-miR-195-5p
- hsa-miR-199a-5p
- hsa-miR-19a-3p
- hsa-miR-19b-3p
- hsa-miR-200a-3p
- hsa-miR-200b-3p
- hsa-miR-200c-3p
- hsa-miR-203a-3p
- hsa-miR-204-5p
- hsa-miR-205-5p
- hsa-miR-206
- hsa-miR-21-5p
- hsa-miR-212-3p
- hsa-miR-214-3p
- hsa-miR-218-5p
- hsa-miR-22-3p
- hsa-miR-221-3p
- hsa-miR-223-3p
- hsa-miR-26a-5p
- hsa-miR-26b-5p
- hsa-miR-27a-3p
- hsa-miR-27b-3p
- hsa-miR-29a-3p
- hsa-miR-29b-3p
- hsa-miR-29c-3p
- hsa-miR-30a-3p
- hsa-miR-30c-5p
- hsa-miR-30e-3p
- hsa-miR-3191-5p
- hsa-miR-335-5p
- hsa-miR-33a-5p
- hsa-miR-34a-5p
- hsa-miR-34c-5p
- hsa-miR-3619-3p
- hsa-miR-3659
- hsa-miR-3690
- hsa-miR-376c-3p
- hsa-miR-421
- hsa-miR-424-5p
- hsa-miR-4254
- hsa-miR-429
- hsa-miR-448
- hsa-miR-451a
- hsa-miR-4678
- hsa-miR-4756-5p
- hsa-miR-491-5p
- hsa-miR-494-3p
- hsa-miR-497-5p
- hsa-miR-503-5p
- hsa-miR-5587-3p
- hsa-miR-574-3p
- hsa-miR-583
- hsa-miR-625-3p
- hsa-miR-663a
- hsa-miR-6732-5p
- hsa-miR-6818-5p
- hsa-miR-6825-5p
- hsa-miR-6838-5p
- hsa-miR-708-5p
- hsa-miR-744-5p
- hsa-miR-9-5p
- hsa-miR-92a-2-5p
- hsa-miR-939-5p
- hsa-miR-96-5p

microRNA set: signaling
